SP100 human tf ARCHS4 coexpression
Homo sapiens, Enrichr library ARCHS4 TFs Coexp

Set type: genes whose expression correlates most with the named gene across public RNA-seq samples
Resource: http://amp.pharm.mssm.edu/archs4

Genes (299):
LYST, RIGI, GMFG, B2M, CYLD, KLHL6, TLR8, TAP1, RICTOR, SP110, GVINP1, ATAD3C, TRIM38, HLA-DQA1, MR1, DENND3, RUNX3, PARP12, ZNFX1, SHFL, UBA7, CYTH1, P2RY10, PCNX1, ARHGAP25,
GOLGA5P1, TNFSF13B, REL, IFI44L, ADGRE2, CARD8, NLRC5, SIDT1, DOCK10, CASP4, TXNIP, CCDC125, OSTF1, GBP2, TRABD2A, ISG20, ARHGAP30, LY75, SPG11, NABP1, DDX60, TCAF2, CD3E, BTLA, CFLAR,
IFI44, SEMA4D, PHF11, CTB-133G6.1, CYBB, ADAM32, EMB, PARP8, AOAH, VAV1, MEFV, IL7R, CD48, ELF1, RASSF5, CDC42SE1, WIPF1, RP11-693N9.2, TLR4, CLEC7A, MLKL, LST1, TLR10, SPATA20P1, LRRC69,
CD53, CLEC2B, MX2, KLRD1, IRF1, AP000769.1, B4GALNT2, CTD-2207O23.3, TRIM56, MCTP2, RBL2, CR1, SYNE3, GIMAP8, MBNL1, DPYD, ERAP1, TLR6, TRIM21, TBC1D10C, PLXNC1, MYO1G, CD3G, PARP9, CASP8,
PTPRJ, TMEM154, CYB5R4, ARHGAP9, OAS2, LCP2, STK10, SP140, MX1, GPR174, EVI2B, SLFN5, GPR65, NOD2, JAK2, PHC3, LRRFIP1, ARAP2, PTPN22, FYB1, ANKRD13A, SZT2, CYTIP, SH3BP2, ACAP1,
PIK3IP1, ERAP2, RIPOR2, RSAD2, CIITA, RNF149, FGL2, GPSM3, FGD2, ARHGAP45, TUT7, SELL, ZNF101, MTND5P24, PARP14, CTSS, IL2RG, APOL6, BTN3A3, NCKAP1L, RCSD1, ARHGAP15, CYTH4, SAMD9L, ETS1,
JAML, MXD1, GIMAP5, SP140L, XAF1, STAT1, PSD4, DTX3L, PARVG, SLC12A6, LYN, PLEKHA2, TRAF3IP3, IRF2, BTN3A1, TRANK1, RILPL2, SAMD9, HLA-E, FNBP1, STK4, ITK, PCSK7, ITGAL, ATXN7,
MNDA, TMEM71, CCDC88C, TNFAIP8, IFIT3, NHSL2, DDX60L, SETX, KIAA0040, JAK3, LNPEP, CD52, IKZF1, IFI16, CD37, TBXAS1, GBP4, SLFN12L, FLI1, IL17RA, IFIH1, EPSTI1, RNF213, DENND1C, MPEG1,
TLR1, PRKCH, CMPK2, CLEC2D, IL16, ANKRD44, APBB1IP, RP11-686D22.10, SMCHD1, PSMB8, FCGR2B, PTPN6, DOCK2, CARINH, NCF2, KCNJ15, DEF6, JAK1, AC013264.1, SULT1B1, HELB, PSMB9, IL10RA, PSTPIP1, KYNU,
INPP5D, SAMHD1, ITGA4, TRAF5, UTRN, VPS13B, VPS13C, USP15, PIK3CD, MAP3K1, CD180, SYTL3, APOL3, GSTK1, ALPK1, SAMSN1, CARD11, SORL1, ZBP1, IL4R, GIMAP1, SSH2, PIK3AP1, IKZF3, STX11,
TLR7, CASP1, XRN1, STARD5, TMC8, CNOT6L, ZC3H12D, OAS1, PTK2B, AKAP13, STAT6, ATM, STK17B, AKNA, DOCK11, THEMIS2, ITSN2, IQGAP1, LRRK2, TCP11L2, TAP2, RESF1, ADCY7, LCP1, LAPTM5,
HCLS1, BTN3A2, GBP5, NIBAN1, IRF9, ARHGDIB, STAT2, TNFSF10, GIT2, TRIM22, PARP15, TRIM4, GIMAP4, DOCK8, BTG1, ARHGAP26, NLRC3, SASH3, KDM7A, ZDHHC4P1, SMAP2, SNX20, TEP1, FCRL5
